regulation of proteasomal protein catabolic process
Aspergillus nidulans FGSC A4, Gene Ontology annotations

Any process that modulates the rate, frequency, or extent of the chemical reactions and pathways resulting in the breakdown of a protein or peptide by hydrolysis of its peptide bonds that is mediated by the proteasome.

Identifier: GO:0061136
Parent terms: is a regulation of protein catabolic process
Regulates: regulates proteasomal protein catabolic process
Child terms with annotated genes: regulation of proteasomal ubiquitin-dependent protein catabolic process (7); negative regulation of proteasomal protein catabolic process (3); positive regulation of proteasomal protein catabolic process (5); regulation of ERAD pathway (2)
Aspect: biological process
Evidence codes: IBA biological aspect of ancestor

Genes annotated directly (1):
- ANIA_02861 (F-box/WD repeat-containing protein): involved in, IBA

Further genes annotated to more specific terms (9):
ANIA_00814, ANIA_01982, ANIA_02965, ANIA_06915, ANIA_07554, ANIA_10138, ANIA_10722, ANIA_11102, hulA
